GO term: regulation of mRNA export from nucleus
Species: Xenopus laevis
Database: Gene Ontology annotations
Description: Any process that modulates the frequency, rate or extent of the directed movement of mRNA from the nucleus to the cytoplasm.
Identifier: GO:0010793
Parent terms: is a regulation of RNA export from nucleus; is a regulation of ribonucleoprotein complex localization
Regulates: regulates mRNA export from nucleus
Aspect: biological process
Evidence codes: ISS sequence or structural similarity

Genes annotated directly (2):
- alkbh5.L (alkB homolog 5, RNA demethylase L homeolog): acts upstream of or within, ISS
- nsun2.S (NOP2/Sun RNA methyltransferase 2 S homeolog): acts upstream of or within, ISS
